Relations of Homo sapiens GPR141 in MSigDB transcription factor motif sets, through Pathway Commons

GPR141 has its expression controlled by FOXO4; JUN.